Organism: Homo sapiens
Source: GeneSigDB
Tissue: Breast
Study organism: Human
Platform: multiple platforms
Source paper: PMID 19204204, SupplementaryTable81

Genes (48):
ACTR3B ANLN BAG1 BCL2 BIRC5 BLVRA CCNB1 CCNE1 CDC20 CDC6 CDH3 CENPF CEP55 CXXC5 EGFR ERBB2 ESR1 EXO1 FGFR4 FOXA1 FOXC1 GPR160 GRB7 KIF2C KRT14
KRT17 KRT5 MAPT MDM2 MELK MKI67 MLPH MMP11 MYBL2 MYC NAT1 ORC6 PGR PHGDH PTTG1 RAB4B RRM2 SFRP1 SLC39A6 TMEM45B TYMS UBE2C UBE2T

Signature: Breast_Parker09_50genes_IntrinsicGenes_PAM50
Supplementary Table 8- Intrinsic List Pam50
